Organism: Homo sapiens
Source: Enrichr library Orphanet Augmented 2021
Set type: genes associated with a disease
Resource: http://www.orphadata.org/

Genes (101):
NCAN CDH20 RAB3C SHC3 UNC79 SCG2 TCEAL7 TRIM9 MAP6 NRXN1 C11orf87 STXBP1 TCEAL2 MAGEE2 TRIM2 TTLL7 ZNF536 CLVS2 ASTN1 GRM5 NKAIN2 OPCML KCNJ9 NTRK2 SPOCK3
PAK5 TMEM35A KCNQ3 GPM6B ATL1 NSG2 SYNPR GAP43 MAP2 NTM MMD2 ELAVL3 GRIA1 CSRNP3 CA10 MAPK10 ELAVL4 GRIA2 NFASC MTURN RGS7 NACAD KIFAP3 SCN2A STMN2
ATP2B3 DGKI NXPH1 CNTN2 SLITRK2 NAPB STMN4 CDKL2 NEFM DNM3 FGF14 DCLK1 GRIA3 INA FAIM2 PLPPR4 DYNC1I1 CHN1 PTPRN NBEA PPFIA2 ADGRA1 SNAP91 LY6H GRIA4
SCD5 TCEAL5 ACTL6B TMEM196 DPYSL2 WDR47 SYT4 TAGLN3 SNAP25 BAALC NLGN1 KCTD16 PLP1 CADM2 OLFM3 FRMPD4 FMN2 MAP1A SLC17A6 BRINP1 FAM171B ANK2 TCEAL6 ST8SIA3 SLITRK1
CNTN1

Set: Autosomal dominant spastic paraplegia type 3 ORPHA:100984
